Compound: TRIFORINE
Species: Homo sapiens
Database: DSigDB
Evidence: PubChem bioassay activity

Targets (1):
- AR (androgen receptor): Potency 6.1645 uM; Ratio Potency (uM) 9.77004 uM
